Set: Release of Hh-Np from the secreting cell
Species: Homo sapiens
Database: Harmonizome dataset Reactome Pathways 2024
Link: https://reactome.org/PathwayBrowser/#/R-HSA-5362798
Set type: pathway
Association: protein-pathway associations from curated pathways
Measurement: association by literature curation

Genes (8):
- ADAM17 (ADAM metallopeptidase domain 17)
- DHH (desert hedgehog signaling molecule)
- DISP2 (dispatched RND transporter family member 2)
- GPC5 (glypican 5)
- IHH (Indian hedgehog signaling molecule)
- NOTUM (notum, palmitoleoyl-protein carboxylesterase)
- SCUBE2 (signal peptide, CUB domain and EGF like domain containing 2)
- SHH (sonic hedgehog signaling molecule)
